PMC9473489-CTM2-12-e990-s010.xlsx-five UP DEGs list-Unnamed 4
Homo sapiens, Enrichr library Rummagene signatures

Study: PMC9473489
Set type: gene sets mined from supplementary tables of open-access papers
Resource: https://rummagene.com/

Labelled up (467):
AARS1, ABCC4, ACLY, ACO1, ACSL4, ACTR3, ADCK1, ADSS2, AHCYL1, AHCYL2, ALCAM, AMER2, AMHR2, AMN1, ANK1, ANKRD10, ANKRD13C, ANO1, ANO6, API5, APLP2, APOBEC3B, APOBEC3D, APOBEC3F, APOBEC3G,
APOBEC3H, ARFGEF2, ARHGAP42, ARID3A, ARIH2, ARL5A, ARNT, ASAH1, ASNS, ASS1, ATP11A, ATP1B1, ATP2A2, ATP2B1, ATP6V1A, AUH, AXIN2, AZIN1, BCAR3, BCL9L, BMF, BMPR1A, BTF3L4, CACNA1B, CAPZA1,
CAPZA2, CARS1, CASK, CBS, CCDC43, CCN5, CCNL2, CCNY, CD276, CD47, CDC42EP1, CDS1, CEACAM1, CEACAM5, CEACAM6, CEACAM7, CEPT1, CHORDC1, CHST9, CHUK, CLDN3, CLIC4, CMIP, CMTM7, CNNM4,
CNOT7, COBL, COL9A3, CREBL2, CRIM1, CSF2RA, CTH, CWC27, CXCL12, CXCL5, CXCL6, CYP11A1, DARS1, DBT, DCAF8, DCLRE1C, DDX55, DENND6A, DESI2, DHPS, DHX36, DKK3, DLG1, DLG5, DMTF1,
DNM1L, DOCK1, DOCK9, DRC8, EDIL3, EFHD1, EIF2S3, EIF2S3B, EIF3A, EIF4E, EIF4EBP1, ELF1, ENTPD1, EP400, EPHA4, EPHX1, ERGIC1, ERP29, F3, FAM120A, FAM135A, FAR1, FBP1, FBRSL1, FBXO11,
FBXO45, FGF23, FGFR4, FHIP2A, FKBP9, FLRT2, FMNL2, FOLR1, FOXL2, FOXP1, FRY, FSCN1, FUT1, FXYD4, FZD5, GAREM1, GCFC2, GCM1, GFPT1, GLYR1, GOLGA4, GPC3, GPD1L, GRB10, GRIK1,
GSPT1, GTPBP3, HERPUD1, HIBCH, HIC2, HK2, HNRNPA0, HNRNPK, HUS1, IARS1, ID3, IDH1, IFITM10, IGF1, IGF2BP2, IL33R, IL6R, ILK, IPO7, ITPR2, JARID2, JCAD, JKAMP, KCTD9, KDM2A,
KHDRBS1, KIAA0930, KIF11, KIF16B, KPNA3, KPNA4, KPNB1, KYAT3, L1CAM, LATS2, LEFTY1, LGALS3BP, LIMS1, LPIN1, LPP, LTV1, LYPLA1, MAGI3, MAML3, MAPK14, MAU2, MCM4, ME2, MED1, MFAP3L,
MID1IP1, MIEF1, MIER1, MKLN1, MRPL42, MTCH2, MTMR9, MTREX, MYCN, MYD88, MYH10, MYH9, N4BP2L2, NAA15, NAALAD2, NAPB, NARS1, NAV1, NCCRP1, NCOA3, NCOA4, NCOR1, NCOR2, NDFIP1, NFE2L2,
NFKB2, NHSL1, NOSTRIN, NPEPPS, NR4A1, NR6A1, NRBP2, NRSN2, NUFIP2, NUP50, ORC2, OSBPL3, PALLD, PALMD, PAN3, PARD6B, PBDC1, PDCD4, PDCD6IP, PDGFRA, PDIA5, PELI1, PEX19, PFAS, PGAM1,
PGAM4, PHGDH, PICALM, PIM2, PKM, PLAU, PLD3, PLEKHB2, PLOD2, PLPP3, PLS3, PLTP, PLXDC2, PMEPA1, PNPLA3, POU2F1, PPA2, PPID, PPP1CB, PPP1R15B, PPP2R5E, PRKAA2, PRKCA, PRKCI, PRMT3,
PRPS2, PSAT1, PSG1, PSG3, PSG4, PSG6, PSG7, PSG8, PSG9, PSMA1, PSMD11, PSME1, PSPH, PTBP3, PTGR1, PTMA, PTP4A2, PTPRA, PTPRF, PUM1, PXDN, QKI, QTMAN, RAB17, RAB20,
RAB31, RAB3GAP1, RAD23B, RASAL2, RASSF2, RBFOX2, RBMS1, RBP1, RC3H2, RCBTB1, RCN2, REEP5, RHOB, RIMOC1, RIN2, RNF41, RNMT, RPAP3, RPIA, RPS6KA2, RTN4, RUNX1, RUNX2, S100A13, SAMD4B,
SCAF11, SEC22B, SEC63, SERPINE1, SET, SETSIP, SFRP1, SGMS1, SGPP1, SGSH, SH3BP2, SH3PXD2A, SINHCAF, SKIDA1, SLC15A4, SLC18A2, SLC19A2, SLC19A3, SLC1A4, SLC1A5, SLC22A1, SLC30A7, SLC35D4, SLC35E1, SLC38A1,
SLC38A2, SLC39A10, SLC44A1, SLC44A3, SLC6A6, SLC7A11, SLC9A6, SMARCA5, SMARCAD1, SMARCC1, SMG1, SMPDL3A, SMTN, SNAP23, SNX27, SNX9, SOWAHC, SOX4, SOX9, SP1, SP2, SP4, SPIC, SPIDR, SPRYD3,
SPSB1, SPSB4, SREBF1, SRRM1, SRSF1, SRSF6, SS18L1, ST13, ST13P4, ST13P5, ST6GALNAC3, STK38L, STXBP4, SUCLA2, SUFU, SUN3, SUZ12, SV2C, SYNJ2, SYNPO, TAF1D, TARS1, TBC1D24, TBK1, TBL1X,
TBL1Y, TCF4, TDRKH, TEAD1, TEAD2, TECPR1, TENM3, TMEM131, TMEM132A, TMEM245, TMEM265, TMSB4X, TNRC6C, TRA2A, TRABD, TRAPPC1, TRIM33, TRPM7, TSPAN13, TTC39B, TXNRD1, UBA3, UBE2E1, UBL3, UBR3,
UBXN4, ULK1, UNC5CL, USP14, USP15, USP28, VASH2, VAV2, VEZF1, VPS26A, VWA8, WASHC4, WDR4, WDSUB1, WIPF3, WNT3A, WWC2, WWP1, XBP1, XPA, XPO1, XPOT, ZDHHC6, ZFC3H1, ZFP36L2,
ZKSCAN1, ZMPSTE24, ZMYM3, ZNF117, ZNF490, ZNF551, ZNF595, ZNF697, ZNF708, ZNF716, ZNF718, ZNF726, ZNF728, ZNF732, ZNF90, ZNRF3, ZYG11A
